Organism: Xenopus laevis
Source: Gene Ontology annotations
Aspect: biological process
Evidence codes: IEA electronic annotation; IGI genetic interaction; IMP mutant phenotype; ISS sequence or structural similarity; TAS traceable author statement

Genes annotated directly (9):
- snai2.L (snail family transcriptional repressor 2 L homeolog): acts upstream of or within, IGI with snai1.S PMID:12490555; IEA
- irx1.S (iroquois homeobox 1 S homeolog): acts upstream of or within, ISS
- snai2.S (snail family transcriptional repressor 2 S homeolog): acts upstream of or within, IEA
- snai1.S (snail family zinc finger 1 S homeolog): acts upstream of or within, IMP PMID:12490555; IEA
- pbx1.S (pre-B-cell leukemia homeobox 1 S homeolog): acts upstream of or within, IGI with meis1.S PMID:11960001
- wnt1.L (Wnt family member 1 L homeolog): acts upstream of or within, TAS PMID:15254905
- fzd3.L (frizzled class receptor 3 L homeolog): acts upstream of or within, TAS PMID:15254905
- meis1.S (Meis homeobox 1 S homeolog): acts upstream of or within, IGI with pbx1.S PMID:11960001
- irx1.L (iroquois homeobox 1 L homeolog): acts upstream of or within, IMP PMID:14681193

Shown not to apply (2):
- wnt11.S (Wnt family member 11 S homeolog): acts upstream of or within, IMP PMID:18942153
- wnt11b.L (wingless-type MMTV integration site family, member 11B L homeolog): acts upstream of or within, IMP PMID:15857909

GO term: neural crest cell fate specification
The process in which a cell becomes capable of differentiating autonomously into a neural crest cell in an environment that is neutral with respect to the developmental pathway; upon specification, the cell fate can be reversed.
Identifier: GO:0014036
Parent terms: is a stem cell fate specification; part of neural crest cell fate commitment
